Nicotine Activity on Dopaminergic Neurons(Homo sapiens)
Homo sapiens, Harmonizome dataset WikiPathways Pathways 2014

Link: http://www.wikipathways.org/instance/WP1602_r78486
Set type: pathway

Genes (21):
TH, CHRNA6, CHRNA3, CHRNA4, KCNK9, SLC18A2, CHRNB2, GNB1, GNG2, KCNK3, DRD2, CDK5, PPP1CA, ADCY2, PRKACA, PPP1R1B, DDC, DRD4, GNAI1, CHRNA5, DRD3
